# cytoskeletal adaptor activity

Organism: Drosophila melanogaster
Source: Gene Ontology annotations
Aspect: molecular function
Evidence codes: IBA biological aspect of ancestor; IEA electronic annotation; IMP mutant phenotype; ISS sequence or structural similarity

The binding activity of a protein that brings together a cytoskeletal protein (either a microtubule or actin filament, spindle pole body, or protein directly bound to them) and one or more other molecules, permitting them to function in a coordinated way.

Genes annotated directly (5):
- Ank (Ankyrin): enables, IBA
- BicD (Bicaudal D): enables, IEA
- CG3104 (uncharacterized protein): enables, ISS
- insc (inscuteable): enables, IMP PMID:8626022; IBA
- shot (short stop): enables, IMP PMID:33112231; IMP PMID:34496252

Further genes annotated to more specific terms (5):
Arp1 asl by DCTN2-p50 Hip1

Identifier: GO:0008093
Parent terms: is a protein-macromolecule adaptor activity
Child terms with annotated genes: cytoskeletal protein-membrane anchor activity (5)
